Compound: bremelanotide
Species: Homo sapiens
Database: DrugCentral

Targets (5):
- MC2R (melanocortin 2 receptor): agonist; gpcr
- MC5R (melanocortin 5 receptor): agonist; pKi 7.77; gpcr
- MC3R (melanocortin 3 receptor): agonist; pEC50 8.62; gpcr
- MC1R (melanocortin 1 receptor): agonist; pEC50 10.02; gpcr
- MC4R (melanocortin 4 receptor): agonist; mechanism of action; pKd 8; gpcr
